ATP1A4 (Homo sapiens): relations recorded in curated interaction databases

ATP1A4 interacts with ADARB1 (BioGRID) [PMID 32433965]; ATP1B4 (IntAct/BioGRID) [PMID 26186194, 28514442, 33961781]; C5orf24 (BioGRID) [PMID 33961781]; CAND1 (BioGRID) [PMID 21145461]; CD244 (BioGRID) [PMID 33961781]; CHRM3 (IntAct/BioGRID) [PMID 28514442, 33961781]; CHTOP (BioGRID) [PMID 33961781]; COPS5 (BioGRID) [PMID 21145461]; CTAG1A (IntAct/BioGRID) [PMID 32296183]; CTAG1B (IntAct/BioGRID) [PMID 32296183]; CUL3 (BioGRID) [PMID 21145461]; CYLD (BioGRID) [PMID 27591049]; H4C1 (IntAct/BioGRID) [PMID 28514442]; H4C11 (IntAct/BioGRID) [PMID 28514442]; H4C12 (IntAct/BioGRID) [PMID 28514442]; H4C13 (IntAct/BioGRID) [PMID 28514442]; H4C14 (IntAct/BioGRID) [PMID 28514442]; H4C15 (IntAct/BioGRID) [PMID 28514442]; H4C16 (IntAct/BioGRID) [PMID 28514442]; H4C2 (IntAct/BioGRID) [PMID 28514442]; H4C3 (IntAct/BioGRID) [PMID 28514442]; H4C4 (IntAct/BioGRID) [PMID 28514442]; H4C5 (IntAct/BioGRID) [PMID 28514442]; H4C6 (IntAct/BioGRID) [PMID 28514442]; H4C8 (IntAct/BioGRID) [PMID 28514442].
ATP1A4 interacts with H4C9 (IntAct/BioGRID) [PMID 28514442]; HEXIM1 (BioGRID) [PMID 29845934]; IZUMO1 (BioGRID) [PMID 33961781]; KLHL9 (BioGRID) [PMID 33961781]; LRRCC1 (IntAct/BioGRID) [PMID 28514442, 33961781]; MAP1B (BioGRID) [PMID 35777956]; P2RY8 (IntAct/BioGRID) [PMID 26186194, 28514442, 33961781]; PRKAR1B (BioGRID) [PMID 33961781]; PTP4A3 (IntAct) [PMID 17353931]; RIC8A (IntAct/BioGRID) [PMID 32296183]; RPGR (IntAct/BioGRID) [PMID 28514442, 33961781]; UBE3A (BioGRID) [PMID 29511261]; WWC1 (BioGRID) [PMID 33961781].